Organism: Homo sapiens
Source: GenCC gene-disease validity submissions

Genes (1):
- SELENOI (selenoprotein I): supportive (autosomal recessive, Orphanet) PMID:28052917

Disease: autosomal recessive complex spastic paraplegia due to kennedy pathway dysfunction
Identifier: MONDO:0044737
